sulfite oxidase activity
Gallus gallus, Gene Ontology annotations

Catalysis of the reaction: H2O + O2 + sulfite = H2O2 + H+ + sulfate.

Identifier: GO:0008482
Synonyms: sulphite oxidase activity
Parent terms: is a oxidoreductase activity, acting on a sulfur group of donors, oxygen as acceptor
Aspect: molecular function
Evidence codes: IBA biological aspect of ancestor; IEA electronic annotation

Genes annotated directly (1):
- SUOX (sulfite oxidase): enables, IEA; IBA
